oxidoreductase activity, acting on paired donors, with incorporation or reduction of molecular oxygen, reduced pteridine as one donor, and incorporation of one atom of oxygen
Xenopus tropicalis, Gene Ontology annotations

Catalysis of an oxidation-reduction (redox) reaction in which hydrogen or electrons are transferred from reduced pteridine and one other donor, and one atom of oxygen is incorporated into one donor.

Identifier: GO:0016714
Parent terms: is a monooxygenase activity; is a oxidoreductase activity, acting on paired donors, with incorporation or reduction of molecular oxygen
Child terms with annotated genes: phenylalanine 4-monooxygenase activity (1); tryptophan 5-monooxygenase activity (1); tyrosine 3-monooxygenase activity (3); glyceryl-ether monooxygenase activity (1)
Aspect: molecular function
Evidence codes: IEA electronic annotation

Genes annotated directly: enables, IEA (4):
th2 th pah tph2

Further genes annotated to more specific terms (2):
fbxw8, agmo
